# alpha-catenin binding

Organism: Homo sapiens
Source: miEAA, miRPathDB GO Molecular function mature

microRNAs (1):
hsa-miR-34a-5p
